Gene list: DNA-binding RFX-type winged-helix domain
Species: Homo sapiens
Database: Harmonizome dataset InterPro Predicted Protein Domain Annotations
Link: https://www.ebi.ac.uk/interpro/entry/IPR003150
Set type: protein domain
Association: protein-protein domain associations by sequence similarity to domain signatures
Measurement: association by computational motif search

Genes (9):
- ARID2 (AT-rich interaction domain 2)
- RFX3 (regulatory factor X3)
- RFX5 (regulatory factor X5)
- RFX1 (regulatory factor X1)
- RFX6 (regulatory factor X6)
- RFX7 (regulatory factor X7)
- RFX4 (regulatory factor X4)
- RFX8 (regulatory factor X8)
- RFX2 (regulatory factor X2)
